Organism: Caenorhabditis elegans
Source: WormEnrichr library GO Biological Process AutoRIF Predicted zscore
Set type: genes predicted for the term from their co-expression with genes already linked to it

Genes (200):
acr-19 ador-1 aex-6 aexr-3 amt-3 arrd-17 arrd-6 avr-14 B0361.4 C03B1.6 C03H5.6 C15H9.3 C37C3.11 cab-1 cah-6 cal-4 casy-1 cat-1 cdka-1 ceh-17 ceh-24 cest-19 cha-1 cho-1 ckk-1
ckr-1 clh-2 clip-1 cmk-1 cpna-4 cpx-1 crf-1 D1005.6 daf-37 DH11.5 dmsr-3 dmsr-5 dmsr-6 dmsr-7 dmsr-8 dop-1 dop-5 drn-1 eat-4 egl-21 egl-3 egl-36 egl-47 F02A9.1 F10E7.9
F14B6.2 F19C6.3 F20D6.8 F22F1.3 F28E10.1 F38C2.4 F46C5.4 F49E12.7 F54C9.7 F54G2.1 F58H1.7 fbxa-152 fbxa-222 flp-1 flp-18 flp-22 frm-8 frpr-18 frpr-3 frpr-5 frpr-9 gar-1 gar-2 gbb-2 glb-23
glb-25 glb-3 glb-9 glc-3 gopc-1 gpa-14 gpa-2 gpcp-1 H01G02.3 H04M03.12 H10D18.5 H10E21.5 H35B03.1 ida-1 ilcr-1 ins-17 irk-1 jip-1 jnk-1 K03A1.4 K06A4.2 K09E9.4 K09H11.6 kcnl-1 kcnl-2
kcnl-4 kvs-3 lgc-41 lgc-46 lgc-56 lgc-57 lgc-58 madd-4 marc-5 mfsd-6 mgl-3 nanp-1 ncs-5 ncx-4 ndrr-2 nep-26 nhr-1 nhr-40 nlp-10 nlp-11 nlp-13 nlp-15 nlp-18 nlp-35 nlp-55
nlp-8 nlp-9 npr-10 npr-15 npr-2 npr-25 npr-27 npr-3 npr-43 npr-7 nrsn-1 nrx-1 nssp-13 nssp-23 nssp-32 nssp-66 nssp-70 pde-3 pdf-1 pdl-1 pghm-1 pll-1 prhg-1 ptl-1 R10F2.5
rab-3 rab-37 rbf-1 rgs-6 rimb-1 seb-3 set-11 sipa-1 sng-1 snt-1 snt-3 snt-4 sra-37 srsy-2 srx-2 srx-45 ssr-2 sta-1 sto-6 str-97 sue-1 sul-2 T01G1.2 T06F4.1 T07F12.4
T12A7.2 T13A10.2 T14E8.2 T28D6.5 tbc-8 trp-2 twk-17 tyra-3 ubc-21 unc-1 unc-10 unc-17 unc-18 unc-41 unc-43 unc-47 unc-7 unc-77 VM106R.1 W05E10.5 W05H12.1 Y37E11AL.1 ZC581.9 zig-5 ZK265.7

Gene list: cellular amide metabolic process (GO:0043603)
